Organism: Nakaseomyces glabratus CBS 138
Source: Gene Ontology annotations
Aspect: molecular function
Evidence codes: IEA electronic annotation

Genes annotated directly (1):
- CAGL0K03201g: enables, IEA

GO term: 4-alpha-hydroxytetrahydrobiopterin dehydratase activity
Catalysis of the reaction: (6R)-6-(L-erythro-1,2-dihydroxypropyl)-5,6,7,8-tetrahydro-4a-hydroxypterin = (6R)-6-(L-erythro-1,2-dihydroxypropyl)-7,8-dihydro-6H-pterin + H2O.
Identifier: GO:0008124
Synonyms: 4a-hydroxytetrahydrobiopterin dehydratase activity; pterin-4-alpha-carbinolamine dehydratase activity; pterin-4a-carbinolamine dehydratase activity
Parent terms: is a hydro-lyase activity
